Organism: Homo sapiens
Source: ChEA3 tissue library, adipose
Content: genes co-expressed with the factor in samples of this tissue

Co-expressed genes (300):
DGAT1, PYROXD2, PLA2G6, SDR39U1, PPP1R1A, VEGFB, RBP4, EPHX1, ACBD4, RARRES2, GPX4, MLXIPL, ZNF385A, PIGZ, STPG3, USF2, PNPLA2, TMEM143, ACOX2, CALB2, POLR2E, GSTK1, ECH1, SELENBP1, MARCHF2,
RDH5, FAH, SLC29A1, INO80E, OCEL1, GLI4, SLC25A28, AGPAT2, KAT2A, HECTD3, ABHD14B, ASCC2, BOK, SCRN2, SLC2A4RG, ARHGEF40, NME4, FAM156B, COQ8A, WASH7P, INPP5K, CPNE2, SH3GL1P3, QDPR, HDAC6,
TUBG2, NIT1, MMP28, BTBD6, NHERF2, RNF167, NAPA, COX4I2, ATP6V0E2, HYI, TESK1, VIPR1, DHRS3, CRELD1, MAPRE3, SLC25A35, EXOC3L1, CYSTM1, PRR14, SH2B1, CHCHD10, TBC1D17, CYB5R3, FAM229A, ALDOC,
GATA3, AK2, MT-CO2, MMP24OS, TLE2, TNFSF12, HCG4P11, IRX6, FRS3, MT-ND3, RAMP2, MGLL, SYNGR2, DCST2, PLAAT3, KIFC2, AIFM2, NXNL1, UNC119, SLC7A10, RGS11, REPIN1, PALM, DHRS1, MT-ATP6,
RILP, GJA4, TINAGL1, SOD3, ARAF, TEAD2, UCKL1, OLFM2, MOB2, CCDC92, ZNF358, FADS3, DECR2, PDK2, TSPAN15, RHOXF1, HSF4, PLIN5, DNAJB2, PHKA2, DHRS12, TRIP10, NMUR1, RNPEPL1, MYOC,
CENPT, TMEM205, SPSB3, EGLN2, TLE5, BGLAP, PARP3, AC255361.1, HINT2, EPB41L1, FLOT1, CSAD, GDPD5, CRYAB, PYGM, DMTN, GYPC, C6orf136, TMEM120A, SH2D3C, DDAH2, TRARG1, HSPB6, MT-ATP8, RP11-864I4.1,
ESAM, APBB3, HOOK2, LIPE, TYSND1, ADRA2A, CCS, ARL8A, DYNLRB1, C1QTNF4, MTATP6P1, SLC2A8, ZBTB7B, ECHS1, ITPK1, PILRB, PKN3, MAPK3, HSPA12B, PYGO2, ALAD, TMEM74B, CST3, CKB, ADCY5,
FBXW4, ARL2, GDPD3, CNPPD1, MTARC2, MAF1, FAM178B, SSC4D, CHKB, ZNF76, ENGASE, CEBPA, GET4, SH3GLB2, HOXB3, TMEM175, MAPK11, RGL2, SAP25, PNMA8B, ZNF541, SLC29A4, AKT2, CAPNS1, KLC4,
MUM1, C2CD4C, TMUB2, WNT11, PCBD1, SYCE1L, AVPR2, KLF14, CCM2L, ZFTRAF1, MTMR9LP, MMP15, NEIL1, NPEPL1, BCAP31, POLR2J, NATD1, SSU72, HSPB2-C11orf52, GALT, MCAM, NDN, ASPNAT, RAB11B, ADIRF,
ICAM2, MSRA, GPX1, PRKACA, RNF208, KANK3, WASH3P, ACAA1, PRR5, TRIR, SLC25A10, NOXA1, POU2AF3, SELENOW, GPI, ATP5PF, INTS15, CD40, POLR2L, ZNF580, SCARF1, EPOR, ADCY6, AVP, BCL6,
CLDND2, MAOB, ALS2CL, TAF1C, RAMP3, MT-ND4L, TCF15, ORMDL3, LCAT, MT-ND6, ECHDC3, SNRNP70, FLAD1, NDUFB7, GPT, TKT, S100B, TJP2, GLYAT, CDC37, FBXO17, MGST2, G0S2, CLEC14A, LAMB3,
CPLX1, SPNS2, GYS2, HEPN1, AVPI1, DOCK6, COX6A1, CCDC107, RMDN3, MTARC1, RRAS, PPP1R1B, CDK2AP2, SNN, TECR, NDUFA3, CIDEC, SNCG, SYVN1, CIB2, INPP5E, COMMD7, LIME1, TAF10, NMB

Transcription factor: YBX2 (Y-box binding protein 2)
